cellular response to carbohydrate stimulus
Homo sapiens, Harmonizome dataset GO Biological Process Annotations 2015

Any process that results in a change in state or activity of a cell (in terms of movement, secretion, enzyme production, gene expression, etc.) as a result of a carbohydrate stimulus. (Gene Ontology, GO_0071322)

Link: http://amigo.geneontology.org/amigo/term/GO:0071322
Set type: biological process

Genes (49):
RACK1, PAX2, MAP2K6, CYP7A1, STAR, MAP2K4, GPER1, SLC26A6, PRKCA, SLC29A1, SIN3A, CALCRL, PRKCB, CPB2, MAP2K7, CYBA, NEUROD1, VCAM1, SOX4, SRF, GATA4, IRS2, TJP1, GAS6, PRKACA,
KCNJ11, SERPINF1, UCP2, PCK2, ERN1, RPS6KA2, ZNF236, LGALS1, MLXIPL, LEP, APOC3, TH, GRIK5, PPP3CA, GJB6, PAX6, XBP1, NPTX1, AACS, NOX4, CMA1, PDK3, ICAM1, SLC2A5
